Organism: Homo sapiens
Source: GenCC gene-disease validity submissions

Genes (1):
- ADA2: strong (autosomal recessive, Genomics England PanelApp); strong (autosomal recessive, Labcorp Genetics (formerly Invitae)) PMID:24552284 PMID:24552285; supportive (autosomal recessive, Orphanet) PMID:24552284 PMID:24552285; strong (autosomal recessive, PanelApp Australia) PMID:24552284 PMID:24552285

Disease: deficiency of adenosine deaminase 2
Identifier: MONDO:0014306
